# GTP binding

Organism: Schizosaccharomyces pombe
Source: Gene Ontology annotations
Aspect: molecular function
Evidence codes: IBA biological aspect of ancestor; IC inferred by curator; IDA direct assay; IEA electronic annotation; IMP mutant phenotype; ISM sequence model; ISO sequence orthology; ISS sequence or structural similarity; NAS non-traceable author statement; TAS traceable author statement

Binding to GTP, guanosine triphosphate.

Genes annotated directly (23):
- ypt5 (GTPase Ypt5): enables, IDA PMID:8374169; IEA
- SPOM_SPAC31A2.10 (Ran GTPase binding protein): enables, ISM
- nda3 (beta-1 tubulin): enables, IC; IEA; IBA
- cwf10 (GTPase Cwf10): enables, IEA; ISO
- ras1 (GTPase Ras1): enables, IDA PMID:7483844; IEA
- grn1 (GTPase Grn1): enables, TAS PMID:16251348; IEA
- ryh1 (Rab family GTPase Ryh1): enables, IDA PMID:20623139; IDA PMID:2112088; IEA
- srp102 (signal recognition particle receptor beta subunit Srp102): enables, IBA
- tuf1 (translation elongation factor EF-Tu Tuf1): enables, IEA; ISO
- SPOM_SPBC428.15 (Obg-like ATPase): enables, NAS; IEA
- tif52 (translation initiation factor Tif52): enables, IC; IEA
- hbs1 (translation release factor complex GTPase subunit): enables, IDA PMID:20890290; IEA
- spg1 (GTPase Spg1): enables, IDA PMID:9742395; IEA; IBA
- mid2 (septin ring organizing protein): enables, IBA
- sbp1 (Ran GTPase-binding protein Sbp1): enables, TAS PMID:9504913
- sup35 (eRF3-like class 2 translation release factor sup35): enables, IMP PMID:15099522; IDA PMID:19417105; IDA PMID:20890290; IEA
- nog2 (ribosome export GTPase): enables, IEA; ISO
- SPOM_SPAC27E2.03C (Obg-like ATPase): enables, NAS; IEA
- ypt2 (GTPase Ypt2): enables, IDA PMID:2112089; IEA
- rhb1 (Rheb GTPase Rhb1): enables, IDA PMID:12869548; IDA PMID:16262791; IEA
- gpa2 (heterotrimeric G protein alpha-2 subunit Gpa2): enables, IDA PMID:20139237
- SPOM_SPAC3F10.16C (HSR1-like GTP-binding protein): enables, NAS; IEA
- SPOM_SPCC584.03C (GTPase regulator): enables, ISM

Genes annotated directly: enables, IEA; IBA (19):
- SPOM_SPAC9.07C (GTPase Rbg1)
- gtb1 (gamma-tubulin)
- nda2 (tubulin alpha 1)
- ypt3 (Rab11 family GTPase Ypt3)
- alp41 (GTP-binding protein involved in beta-tubulin folding Alp41)
- atb2 (tubulin alpha 2)
- gem1 (ERMES complex GTPase subunit Gem1)
- arf1 (ADP-ribosylation factor-like protein Arf1)
- rho4 (Rho family GTPase Rho4)
- arf6 (ADP-ribosylation factor-like protein Arf6)
- rho2 (Rho family GTPase Rho2)
- rho5 (Rho family GTPase Rho5)
- gtp1 (GTP-binding protein Gtp1)
- rho1 (Rho family GTPase Rho1)
- rho3 (Rho family GTPase Rho3)
- gtr1 (Gtr1/RagA G protein Gtr1)
- gtr2 (RagC/D GTPase Gtr2)
- mtg2 (GTPase Mtg2)
- cdc42 (Rho family GTPase Cdc42)

Genes annotated directly: enables, IEA (37):
spn3 ade2 SPOM_SPACUNK4.13C ria1 ypt4 eft201 spn2 sar1 ypt71 tef101 mef1 srp54 mti2 dnm1 sey1 gep3 spn4 mef2 spn6 ypt7 gpa1 spn1 vps1 tef103 fzo1
ypt1 tef102 spi1 msp1 mpg1 srp101 nog1 spn5 tif213 spn7 mtg1 eft202

Genes annotated directly: enables, NAS (9):
- kap111 (karyopherin Kap111)
- imp1 (importin alpha family nuclear import signal receptor adaptor Imp1)
- kap109 (karyopherin/importin beta family nuclear export signal receptor Kap109)
- kap104 (karyopherin/importin beta family nuclear import signal receptor Kap104)
- msn5 (karyopherin)
- kap95 (karyopherin/importin beta family nuclear import signal receptor Kap95)
- kap114 (karyopherin/importin beta family nuclear import signal receptor Kap14)
- los1 (karyopherin exportin-T Los1)
- crm1 (karyopherin/importin beta family nuclear export signal receptor Crm1)

Genes annotated directly: enables, IEA; ISS (4):
ski7, bms1, mss1, guf1

Identifier: GO:0005525
Parent terms: is a guanyl ribonucleotide binding; is a purine ribonucleoside triphosphate binding; is a anion binding
